SRY (sex determining region Y)
Homo sapiens, TFLink, small-scale evidence

Targets (6):
- ETV2 (ETS variant transcription factor 2): inferred by curator [TRRUST]; PMID 29087512, 22613723
- NFKBIB (NFKB inhibitor beta): inferred by curator [TRRUST]; PMID 12475944, 29087512
- PROM1 (prominin 1): inferred by curator [TRRUST]; PMID 21947321, 29087512
- SOX9 (SRY-box transcription factor 9): inferred by curator [TRRUST]; PMID 19753101, 21408189, 11980203, 21412441, 22613723, 29087512 and 2 more
- TH (tyrosine hydroxylase): inferred by curator [TRRUST]; PMID 20124442, 29087512, 22568433
- WDR5 (WD repeat domain 5): inferred by curator [TRRUST]; PMID 29087512, 22523547
